Relations of Homo sapiens MASTL in curated interaction databases, through Pathway Commons

MASTL interacts with ACBD5 (IntAct/BioGRID) [PMID 26496610]; AGR2 (BioGRID) [PMID 30575818]; CBX3 (BioGRID) [PMID 34079125]; CCNF (BioGRID) [PMID 36114006]; CCT8L2 (BioGRID) [PMID 33961781]; CDC42 (BioGRID) [PMID 31478661]; CDK18 (IntAct/BioGRID) [PMID 26496610]; CDK8 (IntAct) [PMID 29568061]; CEP85 (IntAct/BioGRID) [PMID 26496610]; CUL3 (BioGRID) [PMID 35563538]; DDA1 (BioGRID) [PMID 37689310]; DERL2 (IntAct/BioGRID) [PMID 26496610]; DYNLL1 (IntAct/BioGRID) [PMID 20360068]; DYNLT1 (BioGRID) [PMID 26638075]; EGLN3 (IntAct/BioGRID) [PMID 26972000]; EIF4A3 (BioGRID) [PMID 29395067]; EPB41L5 (IntAct/BioGRID) [PMID 26496610]; FASTKD5 (IntAct/BioGRID) [PMID 26496610]; H3-3A (BioGRID) [PMID 36089195]; H3-3B (BioGRID) [PMID 36089195]; IMMP2L (IntAct/BioGRID) [PMID 31617661]; ITPRID2 (IntAct/BioGRID) [PMID 26496610]; LMNA (BioGRID) [PMID 22412018, 34079125]; MED26 (IntAct/BioGRID) [PMID 26496610]; MRPL2 (IntAct/BioGRID) [PMID 26496610].
MASTL interacts with NAA40 (BioGRID) [PMID 33916271]; PARN (BioGRID) [PMID 29395067]; PARP1 (BioGRID) [PMID 35013556]; PHAF1 (IntAct/BioGRID) [PMID 26186194, 28514442, 33961781]; PIP (BioGRID) [PMID 33961781]; PLEKHA8 (IntAct/BioGRID) [PMID 26496610]; PLK1 (IntAct/BioGRID) [PMID 25659891, 32707033]; PML (BioGRID) [PMID 34795231]; PRKCI (IntAct/BioGRID) [PMID 26496610]; QKI (BioGRID) [PMID 33961781]; RPS6KA1 (IntAct/BioGRID) [PMID 23455922]; SLC1A5 (IntAct/BioGRID) [PMID 26496610]; SNRNP40 (BioGRID) [PMID 37689310]; SOCS6 (BioGRID) [PMID 28883622]; TAP2 (IntAct/BioGRID) [PMID 26496610]; TCTE1 (IntAct) [PMID 26638075]; TELO2 (IntAct/BioGRID) [PMID 26496610]; TERF2IP (BioGRID) [PMID 34079125]; TIPARP (BioGRID) [PMID 35439318]; TLE3 (BioGRID) [PMID 37689310]; TMEM263 (IntAct/BioGRID) [PMID 26496610]; UBN1 (IntAct/BioGRID) [PMID 26496610].